Organism: Rattus norvegicus
Source: miEAA, GO Annotations indirect mature

microRNAs (13):
rno-miR-1-3p rno-miR-145-5p rno-miR-7b rno-miR-25-3p rno-miR-34a-5p rno-miR-30a-5p rno-miR-208b-3p rno-miR-7a-5p rno-miR-30c-5p rno-miR-93-5p rno-miR-9a-5p rno-miR-181a-5p rno-miR-30b-5p

microRNA set: histone acetyltransferase binding (GO:0035035)
